Set: SNP1
Organism: Saccharomyces cerevisiae
Source: YeastEnrichr library PPI Hubs BioGRID 2018
Set type: interaction partners of the named gene

Genes (82):
MAM33, SNU71, MUD1, REV1, COR1, SRP1, WHI4, BCY1, VAC14, QCR2, HAS1, USA1, TIF4631, MRPL4, STO1, NAM7, ENP1, PRP39, NAM8, YCH1, CCR4, CBC2, DHH1, MDJ1, CRM1,
LEA1, SNP1, SNU66, CBP3, ULP2, MEU1, KIP1, FOB1, ACC1, GCR2, MMS22, SMX3, SNU56, LUC7, FPR3, RPS17A, PRP42, PPZ1, IRE1, BRR2, PAB1, CYC8, SAP190, YHC1, RIM20,
IOC4, SME1, PIM1, SIN3, SWI1, SMD2, SSB2, ADI1, FET4, PRP40, SNU114, PRP8, NUP157, PRP19, CRR1, ACS2, EXO84, SMX2, YCR101C, SPC72, MSL5, HMT1, MUD2, MYO1, SMB1,
SLX5, SIT4, OSW7, NPL3, SAP185, DOG1, SSB1
